Organism: Drosophila melanogaster
Source: FlyEnrichr library GO Biological Process GeneRIF Predicted zscore
Set type: genes predicted for the term from their co-expression with genes already linked to it

Genes (11):
CtBP, Lam, egg, Tollo, wls, XNP, Brf, Wnt5, Src42A, su(f), alpha-Cat

Gene list: glucosamine catabolic process (GO:0006043)
